# Cerebral Arterial Diseases

Organism: Homo sapiens
Source: Harmonizome dataset HuGE Navigator Gene-Phenotype Associations
Set type: phenotype
Association: gene-phenotype associations by automated GWAS curation
Measurement: genetic association by text-mining

Genes (9):
ACE AGT AGTR1 F5 MMP3 MTHFR NR3C1 RNF213 SERPINE1
